# RP11-128A6.2

Organism: Homo sapiens
Source: miEAA, NPInter mature

microRNAs (11):
hsa-miR-103a-2-5p, hsa-miR-132-3p, hsa-miR-15b-5p, hsa-miR-16-1-3p, hsa-miR-195-3p, hsa-miR-212-5p, hsa-miR-301a-3p, hsa-miR-3666, hsa-miR-424-5p, hsa-miR-497-3p, hsa-miR-503-3p
